# GOBP_INTRACELLULAR_POTASSIUM_ION_HOMEOSTASIS

Organism: Homo sapiens
Source: MSigDB 2026.2.Hs, GO biological process

intracellular potassium ion homeostasis

Members (23):
- ATP12A (ATPase H+/K+ transporting non-gastric alpha2 subunit)
- ATP1A1 (ATPase Na+/K+ transporting subunit alpha 1)
- ATP1A2 (ATPase Na+/K+ transporting subunit alpha 2)
- ATP1A3 (ATPase Na+/K+ transporting subunit alpha 3)
- ATP1A4 (ATPase Na+/K+ transporting subunit alpha 4)
- ATP1B1 (ATPase Na+/K+ transporting subunit beta 1)
- ATP1B2 (ATPase Na+/K+ transporting subunit beta 2)
- ATP1B3 (ATPase Na+/K+ transporting subunit beta 3)
- ATP4A (ATPase H+/K+ transporting subunit alpha)
- ATP4B (ATPase H+/K+ transporting subunit beta)
- FXYD1 (FXYD domain containing ion transport regulator 1)
- FXYD3 (FXYD domain containing ion transport regulator 3)
- FXYD4 (FXYD domain containing ion transport regulator 4)
- FXYD5 (FXYD domain containing ion transport regulator 5)
- FXYD6 (FXYD domain containing ion transport regulator 6)
- FXYD7 (FXYD domain containing ion transport regulator 7)
- KCNJ13 (potassium inwardly rectifying channel subfamily J member 13)
- KCNJ2 (potassium inwardly rectifying channel subfamily J member 2)
- KCNMA1 (potassium calcium-activated channel subfamily M alpha 1)
- KCTD7 (potassium channel tetramerization domain containing 7)
- PRKACA (protein kinase cAMP-activated catalytic subunit alpha)
- SLC12A2 (solute carrier family 12 member 2)
- YWHAE (tyrosine 3-monooxygenase/tryptophan 5-monooxygenase activation protein epsilon)

Exact source: GO:0030007
